# NFE2 27457419 Chip-Seq LIVER Mouse

Organism: Mus musculus
Source: Enrichr library ChEA 2022
Set type: target genes near binding peaks of a transcription factor in ChIP experiments
Resource: https://maayanlab.cloud/chea3/

Genes (735):
Abca12, Abcb6, Abi2, Abl2, Acadl, Acbd3, Acbd6, Acmsd, Actr1b, Actr3, Adam23, Adcy10, Adhfe1, Adipor1, Adora1, Aff3, Agap1, Agfg1, Agxt, Ahctf1, Aim2, Akt3, Alpi, Als2, Angptl1,
Ankar, Ankmy1, Ankrd23, Ankrd39, Ankrd44, Ankrd45, Ankzf1, Ano7, Aox1, Ap1s3, Apcs, Apobec4, Arfgef1, Arhgef4, Arid5a, Arl4c, Armc9, Arpc2, Asb1, Asb18, Asnsd1, Astn1, Atf3, Atf6, Atg16l1,
Atg4b, Atic, Atp1b1, Atp2b4, Atp6v1g3, Atp6v1h, Avpr1b, B3galt2, B3gat2, B3gnt7, Bag2, Bard1, Batf3, Bcl2, Bcs1l, Bend6, Bivm, Bmpr2, Bok, Boll, Btg2, Bzw1, C1ql2, Cab39, Cacna1e,
Cacybp, Camk1g, Capn2, Capn8, Carf, Casp8, Ccdc121, Ccdc150, Ccdc93, Ccl20, Ccnt2, Ccnyl1, Cd244a, Cd247, Cd28, Cd34, Cd55, Cd84, Cdc42bpa, Cdh19, Cdh20, Cdh7, Cdk15, Cdk18, Cdk5r2,
Cenpf, Cep350, Cfc1, Cfh, Cfhr1, Cflar, Chi3l1, Chit1, Chpf, Chrnd, Chst10, Clasp1, Clk1, Cnga3, Cnih3, Cnnm3, Cnnm4, Cnst, Cntn2, Col19a1, Col3a1, Col4a3, Col4a4, Col5a2, Col9a1,
Cops5, Cops7b, Cops8, Coq10b, Cox5b, Cpa6, Cps1, Crb1, Creb1, Creg2, Crispld1, Cryga, Crygb, Crygc, Crygd, Cspp1, Csrp1, Ctdsp1, Ctla4, Cul3, Cxcr1, Cxcr2, Cxcr4, Cyp20a1, Cyp27a1,
D2hgdh, Dbi, Dcaf6, Ddr2, Ddx18, Ddx59, Cr2, Degs1, Dennd1b, Des, Dgkd, Dhx9, Dis3l2, Crp, Dnajb2, Dner, Dnm3, Dnpep, Dock10, Dpp10, Dpt, Drc8, Dsel, Dst, Dstyk,
Dtl, Dtymk, Dusp10, Dusp23, Dytn, Ecel1, Edem3, Efhc1, Efhd1, Eif2d, Eif4e2, Eif5b, Elf3, Elk4, En1, Enah, Epha4, Ephx1, Erbb4, Ercc5, Espnl, Esrrg, Etnk2, Exo1, Eya1,
F11r, F13b, F5, Fam117b, Fam124b, Fam135a, Fam163a, Fam168b, Fam174a, Fam178b, Fam20b, Fam72a, Fam78b, Farp2, Farsb, Fastkd2, Fbxo28, Fbxo36, Fcamr, Fcrla, Fev, Fhl2, Fmn2, Fmo1, Fmo2,
Fmo3, Fmod, Fn1, Fzd5, Fzd7, Gal3st2, Gbx2, Gdap1, Rgs16, Gigyf2, Gin1, Glb1l, Gli2, Gls, Glul, Gmppa, Golt1a, Gorab, Gpa33, Gpatch2, Gpbar1, Gpc1, Gpr161, Gpr25, Gpr37l1,
Gpr39, Gpr45, Gpr52, Gpr55, Grem2, Gsta3, Gtf3c3, Gulp1, Hdac4, Hdlbp, Hecw2, Hes6, Hhat, Hibch, Hlx, Hmcn1, Hnrnpu, Hs6st1, Hsd17b7, Hsfy2, Hspd1, Hspe1, Htr2b, Ica1l, Icos,
Idh1, Ier5, Ift54, Igfbp2, Igfbp5, Ihh, Ikbke, Ikzf2, Il10, Il17a, Il17f, Il18r1, Il18rap, Il19, Il1r1, Il1r2, Il1rl1, Il1rl2, Il20, Ildr2, Ilkap, Imp4, Inhbb, Ino80d, Inpp1,
Inpp4a, Inpp5d, Insig2, Ints7, Ipo9, Irs1, Itm2c, Ivns1abp, Jph1, Kcnb2, Kcne4, Kcnh1, Kcnj13, Kcnk2, Kcnq5, Kcnt2, Kctd18, Kctd3, Kdm5b, Kdsr, Khdrbs2, Kif14, Kif1a, Kif21b, Kif26b,
Kifap3, Klf7, Klhdc8a, Klhl12, Klhl30, Lactb2, Lamc1, Lamc2, Lancl1, Lax1, Lbr, Lct, Lgr6, Lgsn, Lhx4, Lhx9, Lin9, Lipt1, Lman2l, Lmbrd1, Lmx1a, Lonrf2, Lpgat1, Lrrc52, Lrrfip1,
Lrrn2, Ly96, Lyg1, Lyg2, Lypd1, Lypla1, Lyplal1, Mael, Map4k4, Mapkapk2, Marco, Mark1, Mars2, Mcm3, Mcm6, Mdh1b, Mdm4, Mettl13, Mff, Mfsd6, Mgat4a, Mgat5, Mgst3, Mitd1, Mlph,
Mogat1, Mpp4, Mpzl1, Mreg, Mrpl15, Mrpl30, Mrpl44, Mrps14, Mrps9, Msc, Mstn, Mybl1, Mybph, Myl1, Myo1b, Myog, Nab1, Nav1, Nbeal1, Ncf2, Nck2, Nckap5, Ncoa2, Ndufa10, Ndufb3,
Ndufs1, Nek2, Nek7, Nenf, Neu2, Neu4, Neurl3, Nfasc, Ngef, Nhej1, Nif3l1, Nme7, Nmnat2, Nms, Nmur1, Nop58, Nos1ap, Npas2, Npbwr1, Nphs2, Npl, Nppc, Nr5a2, Nrp2, Nuak2,
Nucks1, Nuf2, Nvl, Obsl1, Ogfrl1, Olfml2b, Oprk1, Optc, Ormdl1, Osgepl1, Otos, Pam, Pappa2, Paqr8, Pard3b, Parp1, Pask, Pax3, Pbx1, Pcmtd1, Pdc, Pdcd1, Pdcl3, Pde6d, Pecr,
Per2, Pfkfb2, Pgap1, Phf3, Phlpp1, Pi15, Pid1, Pigc, Pigm, Pign, Pik3c2b, Pikfyve, Pkhd1, Pkp1, Pla2g4a, Plcd4, Plcl1, Pld5, Plekha6, Plekhb2, Plekhm3, Plxna2, Pm20d1, Pms1, Pnkd,
Pogk, Pou2f1, Ppil3, Ppip5k2, Ppp1r12b, Ppp1r15b, Ppp1r7, Ppp2r5a, Prdm14, Prdx6, Prelp, Prex2, Prg4, Prim2, Prkag3, Prlh, Prox1, Prrx1, Psmd1, Ptgs2, Pth2r, Ptma, Ptp4a1, Ptpn14, Ptpn18,
Ptpn4, Ptprc, Ptprn, Tns1, Qsox1, R3hdm1, Rab17, Rab23, Rab3gap1, Rab3gap2, Rabgap1l, Ralb, Ralgps2, Ramp1, Raph1, Rassf5, Rb1cc1, Rbbp5, Rbm44, Rc3h1, Rdh10, Resp18, Rev1, Rftn2, Rfx8,
Rgl1, Rgs1, Rgs13, Rgs18, Rgs2, Rgs20, Rgs4, Rgs5, Rgs7, Rgs8, Rhbdd1, Rims1, Rnasel, Rnf149, Rnf152, Rnf2, Rnf25, Sag, Rp1, Rpe, Rpl31, Rpl37a, Rpl7, Rps6kc1, Rrp15,
Rrs1, Rufy4, Rxrg, Satb2, Sccpdh, Scg2, Scly, Sctr, Scyl3, Sdccag8, Sec16b, Sell, Sema4c, Serpinb10, Serpinb11, Serpinb12, Serpinb13, Serpinb2, Serpinb5, Serpinb7, Serpinb8, Serpinc1, Serpine2, Sertad4, Sf3b1,
Sgk3, Sgpp2, Sh3bp4, Slamf1, Slamf6, Slamf9, Slc11a1, Slc16a14, Slc19a2, Slc19a3, Slc23a3, Slc26a9, Slc30a10, Slc35f5, Slc39a10, Slc40a1, Slc41a1, Slc45a3, Slc4a3, Slc67a2, Slc9a2, Slc9a4, Slco4c1, Slco5a1, Smap1,
Smarcal1, Smg7, Smyd2, Smyd3, Sned1, Snrpe, Sntg1, Soat1, Sox13, Sox17, Sp100, Sp110, Sp140, Spag16, Spata17, Spata3, Spats2l, Speg, Sphkap, Spp2, Srgap2, Srp9, St18, St8sia4, Stat1,
Stat4, Stau2, Steap3, Stk11ip, Stk17b, Stk25, Stk36, Stradb, Stx6, Sulf1, Sumo1, Susd4, Syt14, Syt2, Tada1, Tbc1d8, Tbx19, Tcea1, Tdrd5, Terf1, Tgfb2, Tgfbrap1, Thap4, Thsd7b, Timm17a,
Tlr5, Tm4sf20, Tmbim1, Tmcc2, Tmeff2, Tmem131, Tmem14a, Tmem163, Tmem169, Tmem177, Tmem182, Tmem183a, Tmem185b, Tmem198, Tmem37, Tmem70, Tmem81, Tmem9, Tnfrsf11a, Tnfsf18, Tnfsf4, Tnn, Tnnt2, Tnp1, Tnr,
Tor1aip1, Tor1aip2, Tor3a, Tpp2, Tpr, Traf3ip3, Trak2, Tram1, Tram2, Trip12, Trpa1, Trpm8, Tsen15, Tsga10, Tsn, Ttll4, Tuba4a, Twist2, Txndc9, Uap1, Ube2f, Ube2t, Ube2w, Ubxn4, Uchl5,
Uck2, Uggt1, Ugt1a1, Ugt1a5, Unc50, Unc80, Ush2a, Usp37, Usp40, Uxs1, Vangl2, Vash2, Vcpip1, Vil1, Vma22, Vps4b, Vwc2l, Wdfy1, Wdr12, Wdr26, Wdr64, Wdr75, Wnt10a, Wnt6, Xcl1,
Xkr4, Xkr9, Xpr1, Xrcc5, Zap70, Zbtb37, Zcchc2, Zdbf2, Zfand2b, Zranb3

Study: PMID:27457419
